# eyelids fail to open

Organism: Mus musculus
Source: Mouse Genome Informatics, Mammalian Phenotype annotations of single-gene genotypes

eyes remain shut when eyelids are expected to be open

Genes whose perturbation gives this phenotype (24):
- skc3: skc3/skc3 PMID:12955145
- Spns2 (SPNS lysolipid transporter 2, sphingosine-1-phosphate): Spns2<tm1a(KOMP)Wtsi>/Spns2<tm1a(KOMP)Wtsi> PMID:24652767
- Foxe3 (forkhead box E3): Foxe3<tm1Mjam>/Foxe3<tm1Mjam> PMID:16199865
- Scd1 (stearoyl-Coenzyme A desaturase 1): Scd1<ab-Xyk>/Scd1<ab-Xyk> PMID:15278437
- Kat14 (lysine acetyltransferase 14): Kat14<tm1a(KOMP)Wtsi>/Kat14<tm1a(KOMP)Wtsi>; Kat14<tm1a(KOMP)Wtsi>/Kat14<tm1a(KOMP)Wtsi> PMID:24652767
- Gli3 (GLI-Kruppel family member GLI3): Gli3<Xt>/Gli3<Xt> PMID:6049666
- Bmp7 (bone morphogenetic protein 7): Bmp7<Tg(BCL2)114Cro>/Bmp7<Tg(BCL2)114Cro> PMID:9013703
- Slc20a2 (solute carrier family 20, member 2): Slc20a2<tm1a(EUCOMM)Wtsi>/Slc20a2<tm1a(EUCOMM)Wtsi>
- Barx2 (BarH-like homeobox 2): Barx2<tm1b(EUCOMM)Hmgu>/Barx2<tm1b(EUCOMM)Hmgu>
- Atf4 (activating transcription factor 4): Atf4<tm1Jml>/Atf4<tm1Jml> PMID:10885750
- f: f/f PMID:17246696
- Frem1 (Fras1 related extracellular matrix protein 1): Frem1<eyes2>/Frem1<eyes2>
- Vsx2 (visual system homeobox 2): Vsx2<or-J>/Vsx2<or-J> PMID:827941
- Cpap (centrosome assembly and centriole elongation protein): Cpap<tm1a(EUCOMM)Wtsi>/Cpap<tm1a(EUCOMM)Wtsi> PMID:23166506
- Ache (acetylcholinesterase): Ache<tm1Loc>/Ache<tm1Loc> PMID:10869390
- Cm (coloboma deletion region): Cm/+ PMID:8612329; Cm/+ PMID:7283170
- Mp (micropinna microphthalmia): Mp/Mp PMID:24348270
- Pitx3 (paired-like homeodomain transcription factor 3): Pitx3<eyl>/Pitx3<eyl> PMID:20033184
- Chrna3 (cholinergic receptor, nicotinic, alpha polypeptide 3): Chrna3<tm1Bay>/Chrna3<tm1Bay> PMID:10318955
- Sirt1 (sirtuin 1): Sirt1<tm1Mcby>/Sirt1<tm1Mcby> PMID:12482959; Sirt1<tm1Mcby>/Sirt1<tm1Mcby> PMID:17877786
- Bmp4 (bone morphogenetic protein 4): Bmp4<tm3Blh>/Bmp4<tm3Blh> PMID:11857779; Bmp4<tm1Blh>/Bmp4<tm3.1Blh> PMID:11857779; Bmp4<tm1b(EUCOMM)Hmgu>/Bmp4<+>
- Eda (ectodysplasin-A): Eda<Ta-38H>/Y
- Atp1b2 (ATPase, Na+/K+ transporting, beta 2 polypeptide): Atp1b2<tm1Msch>/Atp1b2<tm1Msch> PMID:7525597
- Mitf (melanogenesis associated transcription factor): Mitf<Mi-Crc>/Mitf<Mi-Crc>; Mitf<Mi>/Mitf<Mi> PMID:4392283; Mitf<Mi-Or>/Mitf<Mi-Or>

Identifier: MP:0005176
Synonyms: closed eyes; eye lids fail to open; eyelids don't open; eyes fail to open
Parent terms: is a abnormal timing of postnatal eyelid opening
